# progressively shortening telomeres during vegetative growth

Organism: Schizosaccharomyces pombe
Source: PomBase single-locus phenotype annotations

A physical cellular phenotype observed in the vegetative growth phase of the life cycle in which cells form telomeres that are shorter than normal, and that continue to decrease in length over successive generations.

Genes whose perturbation gives this phenotype (9):
- tpz1 (telomere-protecting protein): tpz1-L449A (amino_acid_mutation, Not assayed or wild type, Electrophoretic mobility shift assay data) PMID:24013504; tpz1-L449A (amino_acid_mutation, Not assayed or wild type, Other) PMID:25330395; tpz1-I77R (amino_acid_mutation, Not assayed or wild type, gel electrophoresis) PMID:27253066; 4 more
- dna2 (DNA replication endonuclease-helicase Dna2): dna2-C2 (amino_acid_mutation, Not assayed or wild type, gel electrophoresis) PMID:15485922
- est1 (telomerase regulator Est1): est1delta (deletion, gel electrophoresis) PMID:12676088
- rad3 (ATR checkpoint kinase Rad3): rad3delta (deletion, gel electrophoresis) PMID:30796050
- pof8 (LARP7 family RNA-binding protein Pof8/Lar7): pof8-F2R (amino_acid_mutation, Not assayed or wild type, gel electrophoresis) PMID:33378677; pof8delta2-10 (partial_amino_acid_deletion, Not assayed or wild type, gel electrophoresis) PMID:33378677; pof8-F197E,V198E (amino_acid_mutation, Not assayed or wild type, gel electrophoresis) PMID:29422501; 7 more
- trt1 (telomerase reverse transcriptase Trt1): trt1delta (deletion, gel electrophoresis) PMID:24925530; trt1delta (deletion, gel electrophoresis) PMID:11029034; trt1delta (deletion, gel electrophoresis) PMID:25131669; 2 more
- ccq1 (shelterin complex HEAT repeat subunit Ccq1): ccq1-T93A (amino_acid_mutation, Not assayed or wild type, gel electrophoresis) PMID:30796050; ccq1-T93A (amino_acid_mutation, Not assayed or wild type, gel electrophoresis) PMID:27253066
- rad1 (checkpoint clamp complex protein Rad1): rad1-1 (unknown, Not assayed or wild type, gel electrophoresis) PMID:9487130
- ter1 (ncRNA): ter1-m3 (nucleotide_mutation, Not assayed or wild type, gel electrophoresis) PMID:33378677; ter1-m4 (nucleotide_mutation, Not assayed or wild type, gel electrophoresis) PMID:33378677; ter1-m2 (nucleotide_mutation, Not assayed or wild type, gel electrophoresis) PMID:33378677; 3 more

Identifier: FYPO:0003107
Synonyms: progressively decreasing telomere length during vegetative growth
Parent terms: is a shortened telomeres during vegetative growth
